# PMC3526425-1471-2164-13-572-S3.xlsx-STAT6-Unnamed 1 STAT6

Organism: Homo sapiens
Source: Enrichr library Rummagene transcription factors
Set type: gene sets mined from supplementary tables of open-access papers
Resource: https://rummagene.com/

Genes (75):
- ACIN1 (apoptotic chromatin condensation inducer 1)
- ADAR (adenosine deaminase RNA specific)
- ARHGAP25 (Rho GTPase activating protein 25)
- ATAD2 (ATPase family AAA domain containing 2)
- BCL6 (BCL6 transcription repressor)
- BSCL2 (BSCL2 lipid droplet biogenesis associated, seipin)
- CAMK2D (calcium/calmodulin dependent protein kinase II delta)
- CD109 (CD109 molecule)
- CIAO2A (cytosolic iron-sulfur assembly component 2A)
- CISH (cytokine inducible SH2 containing protein)
- DLGAP5 (DLG associated protein 5)
- DUSP2 (dual specificity phosphatase 2)
- EGR2 (early growth response 2)
- GPR171 (G protein-coupled receptor 171)
- HEMK2 (HemK methyltransferase 2, ETF1 glutamine and histone H4 lysine)
- HES1 (hes family bHLH transcription factor 1)
- HMMR (hyaluronan mediated motility receptor)
- IKBKE (inhibitor of nuclear factor kappa B kinase subunit epsilon)
- IKZF3 (IKAROS family zinc finger 3)
- IL1RAP (interleukin 1 receptor accessory protein)
- IL7R (interleukin 7 receptor)
- INO80 (INO80 complex ATPase subunit)
- KLF12 (KLF transcription factor 12)
- KLHDC2 (kelch domain containing 2)
- KLHL6 (kelch like family member 6)
- LCP2 (lymphocyte cytosolic protein 2)
- LEPROTL1 (leptin receptor overlapping transcript like 1)
- LINS1 (lines homolog 1)
- LYSMD2 (LysM domain containing 2)
- MAPKAPK3 (MAPK activated protein kinase 3)
- ME2 (malic enzyme 2)
- MGAT1 (alpha-1,3-mannosyl-glycoprotein 2-beta-N-acetylglucosaminyltransferase)
- MOB3A (MOB kinase activator 3A)
- MPHOSPH9 (M-phase phosphoprotein 9)
- MYH9 (myosin heavy chain 9)
- MYO18A (myosin XVIIIA)
- NEK8 (NIMA related kinase 8)
- NSUN7 (NOP2/Sun RNA methyltransferase family member 7)
- NUDCD2 (NudC domain containing 2)
- NUP35 (nucleoporin 35)
- PCED1B (PC-esterase domain containing 1B)
- PITPNB (phosphatidylinositol transfer protein beta)
- PLEKHB2 (pleckstrin homology domain containing B2)
- PTPN22 (protein tyrosine phosphatase non-receptor type 22)
- RASGRP3 (RAS guanyl releasing protein 3)
- RGS12 (regulator of G protein signaling 12)
- RNF168 (ring finger protein 168)
- RRS1 (regulator of ribosome synthesis 1)
- SLC39A8 (solute carrier family 39 member 8)
- SLC3A2 (solute carrier family 3 member 2)
- SLFN12 (schlafen family member 12)
- SLFN12L (schlafen family member 12 like)
- SNX1 (sorting nexin 1)
- SOCS1 (suppressor of cytokine signaling 1)
- SPINT2 (serine peptidase inhibitor, Kunitz type 2)
- STAG2 (STAG2 cohesin complex component)
- STARD4 (StAR related lipid transfer domain containing 4)
- SUB1 (SUB1 regulator of transcription)
- SYTL3 (synaptotagmin like 3)
- TBC1D23 (TBC1 domain family member 23)
- TBC1D4 (TBC1 domain family member 4)
- TLE5 (TLE family member 5, transcriptional modulator)
- TMCO6 (transmembrane and coiled-coil domains 6)
- TMEM71 (transmembrane protein 71)
- TNFAIP3 (TNF alpha induced protein 3)
- TNFRSF14 (TNF receptor superfamily member 14)
- TRAF3IP3 (TRAF3 interacting protein 3)
- TRAK2 (trafficking kinesin protein 2)
- TRIB1 (tribbles pseudokinase 1)
- TSPAN31 (tetraspanin 31)
- VAV3 (vav guanine nucleotide exchange factor 3)
- ZHX2 (zinc fingers and homeoboxes 2)
- ZNF569 (zinc finger protein 569)
- ZNF704 (zinc finger protein 704)
- ZNF790 (zinc finger protein 790)

Study: PMC3526425
